# potassium ion import across plasma membrane

Organism: Nakaseomyces glabratus CBS 138
Source: Gene Ontology annotations
Aspect: biological process
Evidence codes: IEA electronic annotation; IMP mutant phenotype

The directed movement of potassium ions from outside of a cell, across the plasma membrane and into the cytosol.

Genes annotated directly (1):
- TRK1 (Trk1p): acts upstream of or within, IMP PMID:27058598; IEA

Identifier: GO:1990573
Parent terms: is a potassium ion transmembrane transport; is a inorganic cation import across plasma membrane
